Organism: Homo sapiens
Source: Enrichr library Rare Diseases AutoRIF Gene Lists
Set type: genes associated with a disease
Resource: https://amp.pharm.mssm.edu/geneshot/

Genes (231):
ABO ACTA2 ACTB ACTC1 ACTG1 ADAMTS2 ADAR AFP AKAP9 AMH ANKRD11 APOE APP ARC ARHGAP6 ATR BBS1 BBS2 BBS4 BDNF BMP1 BRAF C1R C1S C6
CA1 CA2 CAD CBLIF CD4 CDC42 CDC45 CDC6 CDK13 CDKN1B CDT1 CGAS CHAT CHD4 CHD7 CHRM4 COL18A1 COL1A1 COL3A1 COL4A3 COL4A4 COL4A5 COL5A1 CREBBP CRHR1
CRX DBP DCN DGCR8 DHODH DNAAF1 DNAAF11 DNAI2 DNMT1 DROSHA DYNC2H1 EGF EHMT1 EIF4E ERCC6 ERCC8 ESPL1 EVC EVC2 FAS FAT1 FAU FBN1 FBN2 FERMT1
FMR1 FOS FOXC1 FOXE3 G6PC3 GAA GALE GFAP GLA GLI3 GMNN H2AX HBA1 HCCS HDAC8 HDC HP HPN HSD11B1 HTR2C IGF1 IGF2 IHH INHA INPP5E
INSL3 IRF6 ITCH ITPR1 KCND2 KCNE1 KCNE2 KCNH2 KCNJ15 KCNJ6 KCNQ1 KERA KIAA0586 KRAS L1CAM LCP1 LGR4 LGR5 LGR6 LIG1 LIG4 LUM MAB21L2 MAPT MARCO
MAVS MEF2C MITF MMP9 MSX2 MTOR NAV1 NF1 NIPBL NLRP3 NODAL NPAS3 NR0B1 NR1D1 NR2E3 NRL ORC1 ORC4 ORC6 OTX2 PAX2 PAX3 PAX4 PAX6 PCNT
PHAX PHF21A PHOX2B PITX2 PKD2 PLCL1 PLK4 PLOD3 POLE POMC POU1F1 POU3F4 PRDM5 PRKD1 PTPN11 PUF60 RAB18 RAB3GAP1 RAB3GAP2 RAC1 RAD21 RAX RCAN1 RFX3 RHO
RNASEH2A RNASEH2C RNF43 RPA2 RSPO1 RSPO2 RSPO3 SACS SATB2 SCD SCN5A SHBG SHH SLC5A3 SLIT1 SMAD3 SMC1A SMC3 SMCHD1 SMO SMOC1 SMPD1 SMS SOX10 SOX2
SOX9 SP1 SPARC SRI STAC3 STAR STS SYT1 TBC1D20 TGFB1 TGFB2 TGFBR1 THRB TJP1 TNF TRAIP TRH TRIO TUBGCP6 TWF1 UMPS VHL VPS33B WDR35 WFS1
WT1 XK XRCC4 ZMYND10 ZNF469 ZNRF3

Gene list: Edinburgh malformation syndrome
